Disease: Marsili syndrome
Species: Mus musculus
Database: Alliance of Genome Resources disease annotations
Description: A syndrome that is characterized by a lowered ability to sense pain, to experience temperature, and to sweat and that has material basis in heterozygous mutation in the ZFHX2 gene on chromosome 14q11.
Identifier: DOID:0081075
Synonyms: Congenital Analgesia, Autosomal Dominant; Indifference to Pain, Congenital, Autosomal Dominant; INSENSITIVITY TO PAIN, CONGENITAL, AUTOSOMAL DOMINANT; MARSIS
Parent terms: is a hereditary sensory and autonomic neuropathy; is a autosomal dominant disease; is a Congenital Pain Insensitivity
Evidence codes: IEA electronic annotation; TAS traceable author statement

Associated genes (1):
- Zfhx2 (zinc finger homeobox 2): implicated, TAS (Tg(Zfhx2*R1907K)#Jcox) PMID:29253101; TAS (Zfhx2<tm3Ymri>) PMID:29253101 | implicated via orthology, IEA based on ZFHX2 (Hsa)
